energy coupled proton transport, down electrochemical gradient (GO:0015985)
Caenorhabditis elegans, WormEnrichr library Coexpression Predicted GO Biological Process 2018

Set type: genes predicted for the term from their co-expression with genes already linked to it

Genes (173):
abce-1, acaa-2, act-3, act-5, adt-2, aldo-1, alp-1, apy-1, aqp-7, art-1, asb-2, asg-1, asg-2, atp-2, atp-3, atp-5, B0250.5, bas-1, bcat-1, bckd-1A, bckd-1B, C14B9.10, C18B2.5, C34C12.8, C45E5.1,
cept-1, cif-1, cox-4, cox-5A, cox-6A, cox-7C, cpr-5, cpz-2, cri-3, csq-1, ctsa-3.1, cyc-1, cyc-2.1, cyn-3, daf-22, dlc-1, dpy-11, dpy-13, dpy-4, dpy-5, dpy-8, dpyd-1, ech-5, ech-7, eif-2beta,
eif-2gamma, eif-3.F, elo-1, elo-2, etfa-1, F01G4.6, F09E5.3, F40A3.3, F45H10.2, F49C12.11, F56F10.1, F58F12.1, fkb-2, garr-1, gas-1, got-1.2, got-2.2, gpd-2, gpd-3, grd-5, gsto-1, gta-1, haao-1, haf-4, haf-9,
har-1, hpd-1, hpo-8, immt-1, inx-16, isp-1, kat-1, ldp-1, let-754, lev-11, lon-3, lon-8, mai-2, mdh-1, mdh-2, mec-5, meic-1, men-1, mev-1, mlc-1, mlc-2, mrpl-11, mrpl-41, mrps-12, mxl-3,
ndab-1, ndab-2, ndua-7, ndub-3, nduf-6, nduf-7, nduf-9, ndus-8, nduv-2, ned-8, nkb-3, nspg-6, oatr-1, ostd-1, pas-7, pbs-4, pbs-5, pcp-1, pcp-3, pcp-4, pfn-2, pgk-1, phb-1, phb-2, phf-5,
prdx-2, R07E3.1, R102.4, ram-2, rhr-1, rol-6, rpl-14, rpl-22, rpl-35, rps-14, sdha-1, sdhd-1, sel-9, slc-36.2, snf-3, snr-4, snu-13, sod-1, sod-2, spl-1, sqt-1, sqt-2, strt-10, sucl-2, swt-7,
T02H6.11, T27E9.2, timm-17B.1, timm-23, tin-13, tmed-4, tnt-2, tomm-20, tpi-1, ucr-1, unc-27, vha-1, vha-16, vha-17, vha-20, vha-4, vha-6, W04C9.2, Y22D7AL.10, Y32F6A.4, Y57E12AL.6, Y82E9BR.3, zip-3
